Factor: FOXQ1 (forkhead box Q1)
Species: Homo sapiens
Database: ChIP-Atlas target genes
Method: ChIP-seq peaks within 1 kb of the transcription start site, averaged over public experiments; at most 1,000 genes are listed

Genes ranked by mean peak score (10):
- MTRNR2L8 (MT-RNR2 like 8 (pseudogene))
- RGPD2 (RANBP2 like and GRIP domain containing 2)
- RGPD1 (RANBP2 like and GRIP domain containing 1)
- WRAP53 (WD repeat containing antisense to TP53)
- SLC35E2A (solute carrier family 35 member E2A (pseudogene))
- MTRNR2L2 (MT-RNR2 like 2 (pseudogene))
- EIF3B (eukaryotic translation initiation factor 3 subunit B)
- FAM53C (family with sequence similarity 53 member C)
- CDC25C (cell division cycle 25C)
- CDH1 (cadherin 1)
